Organism: Caenorhabditis elegans
Source: Gene Ontology annotations
Aspect: biological process
Evidence codes: IMP mutant phenotype

Genes annotated directly (2):
- cat-1 (Major facilitator superfamily (MFS) profile domain-containing protein): involved in, IMP PMID:14739932
- rnt-1 (Runt-related transcription factor rnt-1): acts upstream of or within, IMP PMID:31083672

Further genes annotated to more specific terms (5):
- pah-1 (Phenylalanine-4-hydroxylase)
- hdl-1 (putative aromatic-L-amino-acid decarboxylase)
- bas-1 (Aromatic-L-amino-acid decarboxylase)
- cat-2 (Biopterin-dependent aromatic amino acid hydroxylase family profile domain-containing protein;Tyrosine 3-monooxygenase)
- cat-4 (GTP cyclohydrolase 1)

GO term: dopamine metabolic process
The chemical reactions and pathways involving dopamine, a catecholamine neurotransmitter and a metabolic precursor of noradrenaline and adrenaline.
Identifier: GO:0042417
Synonyms: dopamine metabolism
Parent terms: is a catecholamine metabolic process
Child terms with annotated genes: dopamine biosynthetic process (5)
